GO term: spermidine biosynthetic process
Species: Candida tropicalis MYA-3404
Database: Gene Ontology annotations
Description: The chemical reactions and pathways resulting in the formation of spermidine, N-(3-aminopropyl)-1,4-diaminobutane.
Identifier: GO:0008295
Synonyms: spermidine anabolism; spermidine biosynthesis; spermidine formation; spermidine synthesis
Parent terms: is a polyamine biosynthetic process; is a spermidine metabolic process
Aspect: biological process
Evidence codes: IEA electronic annotation

Genes annotated directly (1):
- SPE2 (adenosylmethionine decarboxylase): acts upstream of or within, IEA
